plasma membrane raft polarization
Candida tropicalis MYA-3404, Gene Ontology annotations

The clustering and aggregation of a plasma membrane into domains. This serves as a mechanism to compartmentalize cellular activities and to establish cell polarity.

Identifier: GO:0044858
Synonyms: plasma membrane polarization
Parent terms: is a membrane raft polarization; is a plasma membrane raft distribution
Aspect: biological process
Evidence codes: IEA electronic annotation

Genes annotated directly (1):
- ERG6 (sterol 24-C-methyltransferase): acts upstream of or within, IEA
